Organism: Homo sapiens
Source: Human Phenotype Ontology gene annotations

Genes with this phenotype in their diseases (2):
- ABCC9 (ATP binding cassette subfamily C member 9): intellectual disability and myopathy syndrome (OMIM:619719, 1/6)
- COX18 (cytochrome c oxidase assembly factor COX18): Charcot-Marie-tooth disease axonal type 2MM (OMIM:621488, 2/8)

Phenotype: Triceps hyperreflexia
Increased intensity of the triceps reflex.
Identifier: HP:0033204
Parent terms: is a Upper limb hyperreflexia
